Organism: Macaca mulatta
Source: Gene Ontology annotations
Aspect: biological process
Evidence codes: IEA electronic annotation

Genes annotated directly (1):
- ACTB (actin beta): involved in, IEA

GO term: cellular response to cytochalasin B
Any process that results in a change in state or activity of a cell (in terms of movement, secretion, enzyme production, gene expression, etc.) as a result of a cytochalasin B stimulus.
Identifier: GO:0072749
Parent terms: is a response to cytochalasin B; is a cellular response to nitrogen compound; is a cellular response to oxygen-containing compound
